GO term: clathrin coat disassembly
Species: Sus scrofa
Database: Gene Ontology annotations
Description: The disaggregation of a clathrin coat into its constituent components; results in stripping or removing the clathrin coat from clathrin-coated vesicles (CCV) before fusing with their targets. CVVs transport cargo from plasma membrane and trans-Golgi to the endosomal system.
Identifier: GO:0072318
Synonyms: clathrin-coat disassembly; clathrin-coat uncoating; clathrin-coated vesicle uncoating
Parent terms: is a vesicle uncoating; part of clathrin-dependent endocytosis
Child terms with annotated genes: synaptic vesicle uncoating (1)
Aspect: biological process
Evidence codes: IBA biological aspect of ancestor; IEA electronic annotation

Genes annotated directly (2):
- HSPA8 (heat shock protein family A (Hsp70) member 8): involved in, IBA; IEA
- GAK (cyclin G associated kinase): involved in, IBA; IEA

Further genes annotated to more specific terms (1):
DNAJC6
